Goblet cell, Epithelium
Mus musculus, CellMarker 2.0

Cell Ontology: CL:0000160
Papers: Single-Cell Analysis Reveals Regional Reprogramming During Adaptation to Massive Small Bowel Resection in Mice. Cellular and molecular gastroenterology and hepatology 2019 (PMID 31195149) | Current best practices in single-cell RNA-seq analysis: a tutorial. Molecular systems biology 2019 (PMID 31217225)
Tissue: Epithelium
Condition: normal

Marker genes (2):
- Muc2 (mucin 2): experiment (PMID 31195149)
- Tff3 (trefoil factor 3, intestinal): experiment (PMID 31217225)
